anterior semicircular canal development (GO:0060873)
Mus musculus, miEAA, GO Annotations indirect mature

microRNAs (3):
mmu-miR-687, mmu-miR-3963, mmu-miR-1264-3p
